Organism: Homo sapiens
Source: Harmonizome dataset Reactome Pathways 2014
Set type: pathway

Genes (49):
- SLC15A1 (solute carrier family 15 member 1)
- SLC15A2 (solute carrier family 15 member 2)
- SLC15A3 (solute carrier family 15 member 3)
- SLC15A4 (solute carrier family 15 member 4)
- SLC16A10 (solute carrier family 16 member 10)
- SLC17A1 (solute carrier family 17 member 1)
- SLC17A5 (solute carrier family 17 member 5)
- SLC17A6 (solute carrier family 17 member 6)
- SLC17A7 (solute carrier family 17 member 7)
- SLC17A8 (solute carrier family 17 member 8)
- SLC1A1 (solute carrier family 1 member 1)
- SLC1A2 (solute carrier family 1 member 2)
- SLC1A3 (solute carrier family 1 member 3)
- SLC1A4 (solute carrier family 1 member 4)
- SLC1A5 (solute carrier family 1 member 5)
- SLC1A6 (solute carrier family 1 member 6)
- SLC1A7 (solute carrier family 1 member 7)
- SLC25A10 (solute carrier family 25 member 10)
- SLC32A1 (solute carrier family 32 member 1)
- SLC36A1 (solute carrier family 36 member 1)
- SLC36A2 (solute carrier family 36 member 2)
- SLC38A1 (solute carrier family 38 member 1)
- SLC38A2 (solute carrier family 38 member 2)
- SLC38A3 (solute carrier family 38 member 3)
- SLC38A4 (solute carrier family 38 member 4)
- SLC38A5 (solute carrier family 38 member 5)
- SLC3A1 (solute carrier family 3 member 1)
- SLC3A2 (solute carrier family 3 member 2)
- SLC43A1 (solute carrier family 43 member 1)
- SLC43A2 (solute carrier family 43 member 2)
- SLC5A5 (solute carrier family 5 member 5)
- SLC5A8 (solute carrier family 5 member 8)
- SLC6A12 (solute carrier family 6 member 12)
- SLC6A14 (solute carrier family 6 member 14)
- SLC6A15 (solute carrier family 6 member 15)
- SLC6A18 (solute carrier family 6 member 18)
- SLC6A19 (solute carrier family 6 member 19)
- SLC6A20 (solute carrier family 6 member 20)
- SLC6A6 (solute carrier family 6 member 6)
- SLC7A1 (solute carrier family 7 member 1)
- SLC7A10 (solute carrier family 7 member 10)
- SLC7A11 (solute carrier family 7 member 11)
- SLC7A2 (solute carrier family 7 member 2)
- SLC7A3 (solute carrier family 7 member 3)
- SLC7A5 (solute carrier family 7 member 5)
- SLC7A6 (solute carrier family 7 member 6)
- SLC7A7 (solute carrier family 7 member 7)
- SLC7A8 (solute carrier family 7 member 8)
- SLC7A9 (solute carrier family 7 member 9)

Gene list: Amino acid and oligopeptide SLC transporters
Link: http://www.reactome.org/PathwayBrowser/#/R-HSA-425374
